miRs in Muscle Cell Differentiation
Homo sapiens, miEAA, miRPathDB WikiPathways mature

microRNAs (6):
- hsa-miR-708-5p
- hsa-miR-6740-3p
- hsa-miR-7844-5p
- hsa-miR-200a-3p
- hsa-miR-26a-1-3p
- hsa-miR-6826-5p
